# guanylate cyclase activator activity

Organism: Mus musculus
Source: Gene Ontology annotations
Aspect: molecular function
Evidence codes: IBA biological aspect of ancestor; IEA electronic annotation; ISO sequence orthology

Binds to and increases the activity of guanylate cyclase.

Genes annotated directly (5):
- Guca1a (guanylate cyclase activator 1a (retina)): enables, IEA; ISO
- Guca2a (guanylate cyclase activator 2a (guanylin)): enables, IEA; IBA; ISO
- Guca2b (guanylate cyclase activator 2b): enables, IEA; IBA
- Nppa (natriuretic peptide type A): enables, ISO
- Nppc (natriuretic peptide type C): enables, ISO

Further genes annotated to more specific terms (2):
Ncs1, Guca1b

Identifier: GO:0030250
Parent terms: is a cyclase activator activity; is a guanylate cyclase regulator activity
Child terms with annotated genes: calcium sensitive guanylate cyclase activator activity (3)
